Organism: Homo sapiens
Source: DIANA-TarBase v9

Targets supported by HITS-CLIP (205):
ABCA1, ABCA12, AFF1, AGAP2, AGPS, AMMECR1L, ANGEL2, ANKHD1, ANKHD1-EIF4EBP3, ANKIB1, ANXA5, AP2A2, AP4B1, ARHGAP12, ARHGEF12, ARPC5L, ASCC3, ATP5F1E, ATXN7, BAZ1A, BAZ1B, BCL2L2-PABPN1, BCL7B, BMF, BOD1,
BRIX1, BTBD1, CAVIN1, CBLB, CCNK, CCT8, CDC42SE2, CDK5RAP2, CDK8, CEP350, CERK, CKAP5, CLCN7, CMSS1, COPS2, CREBRF, CRIM1, CSF1, CSGALNACT2, CSNK2A1, DCTN1, DOCK7, DPYD, DROSHA, DUSP18,
DVL3, EBF3, EDEM1, ELP2, ENSG00000258653, ENSG00000264324, ENSG00000273217, ENSG00000285625, ETNK1, EXOC6, EXOSC1, FJX1, FN1, FNDC3B, FRS2, FSTL4, GAN, GARS1, GDAP2, GEMIN4, GEMIN6, GLUD1, GMPPA, GNAI3, GPN3,
GPNMB, GREB1, GSK3B, HIPK1, HYI, ILF2, IPO9, IRX3, JAK1, KANK2, KAT5, KDELR3, KIF13A, KLHL15, KLHL5, L3MBTL2, LAMTOR1, LARP1B, LATS1, LIG1, LNPEP, LNPK, LRBA, LTBP1, LYPD3,
LYPLA2, MAP3K6, MAPK6, MAT2A, MATR3, MED13, MFN2, MICAL3, MIDEAS, MYH14, NBEAL1, NCAPD2, NCDN, NCOA4, NCOR1, NFX1, NHLRC2, NOL8, NOP9, NR2F6, NRF1, NSD1, NSF, NUP155, OXA1L,
PABPN1, PAK2, PAN2, PATL1, PBRM1, PDIA6, PDS5A, PEG10, PGM3, PGRMC1, PHC3, PHF12, PIP4P1, PLRG1, POLA1, POLD3, POU2F1, PPP3CB, PPRC1, PRRC2B, PRRG1, PTPRG, PTX3, RANBP10, RAPGEF1,
RAPGEF6, RBBP9, RELA, RGMB, RNF146, RPL12, RPN1, RPS6KA3, RPS6KA5, RSBN1, SCAF8, SCYL2, SEC31A, SENP6, SHC4, SHROOM3, SLC35B2, SNRNP200, SNX13, SOBP, SP2, SPIRE1, SRSF8, STC1, SUB1,
SV2A, TATDN1, TBCC, TEAD1, TGFA, THBS1, TIAL1, TMCC1, TNRC6C, TPR, TPRG1L, TRPV1, UAP1, UNC119B, UQCRHL, UTRN, VPS13B, VPS13C, VPS35, WARS1, XAB2, YY1AP1, ZBTB16, ZFP91, ZFYVE21,
ZNF107, ZNF410, ZNF451, ZNF691, ZNF711

Targets supported by HITS-CLIP, PAR-CLIP (84):
- ABL2 (ABL proto-oncogene 2, non-receptor tyrosine kinase)
- AGO2 (argonaute RISC catalytic component 2)
- AHSA1 (activator of HSP90 ATPase activity 1)
- ASH1L (ASH1 like histone lysine methyltransferase)
- ATXN7L3 (ataxin 7 like 3)
- BAZ2A (bromodomain adjacent to zinc finger domain 2A)
- CALM3 (calmodulin 3)
- CELF1 (CUGBP Elav-like family member 1)
- CHD3 (chromodomain helicase DNA binding protein 3)
- CNN3 (calponin 3)
- CNOT1 (CCR4-NOT transcription complex subunit 1)
- CPSF7 (cleavage and polyadenylation specific factor 7)
- DDX5 (DEAD-box helicase 5)
- DLG5 (discs large MAGUK scaffold protein 5)
- DYNC1H1 (dynein cytoplasmic 1 heavy chain 1)
- DYRK1A (dual specificity tyrosine phosphorylation regulated kinase 1A)
- E2F3 (E2F transcription factor 3)
- EEF1D (eukaryotic translation elongation factor 1 delta)
- EEF2 (eukaryotic translation elongation factor 2)
- EIF4G2 (eukaryotic translation initiation factor 4 gamma 2)
- EIF5 (eukaryotic translation initiation factor 5)
- EZR (ezrin)
- FLNB (filamin B)
- GANAB (glucosidase II alpha subunit)
- GCN1 (GCN1 activator of EIF2AK4)
- GNAS (GNAS complex locus)
- GRSF1 (G-rich RNA sequence binding factor 1)
- HECTD4 (HECT domain E3 ubiquitin protein ligase 4)
- HIPK3 (homeodomain interacting protein kinase 3)
- HSP90AA1 (heat shock protein 90 alpha family class A member 1)
- HSP90B1 (heat shock protein 90 beta family member 1)
- HSPA8 (heat shock protein family A (Hsp70) member 8)
- KBTBD2 (kelch repeat and BTB domain containing 2)
- KBTBD6 (kelch repeat and BTB domain containing 6)
- KDM6B (lysine demethylase 6B)
- KIF5B (kinesin family member 5B)
- KLC2 (kinesin light chain 2)
- KMT2A (lysine methyltransferase 2A)
- KMT2D (lysine methyltransferase 2D)
- MYC (MYC proto-oncogene, bHLH transcription factor)
- MYO18A (myosin XVIIIA)
- MYO1B (myosin IB)
- NACA (nascent polypeptide associated complex subunit alpha)
- NCOR2 (nuclear receptor corepressor 2)
- NFAT5 (nuclear factor of activated T cells 5)
- NOLC1 (nucleolar and coiled-body phosphoprotein 1)
- NUFIP2 (nuclear FMR1 interacting protein 2)
- PLAG1 (PLAG1 zinc finger)
- POLR2E (RNA polymerase II, I and III subunit E)
- POLR3A (RNA polymerase III subunit A)
- PPM1G (protein phosphatase, Mg2+/Mn2+ dependent 1G)
- PRDM10 (PR/SET domain 10)
- PRKDC (protein kinase, DNA-activated, catalytic subunit)
- PRPF8 (pre-mRNA processing factor 8)
- PSMC3 (proteasome 26S subunit, ATPase 3)
- RAB10 (RAB10, member RAS oncogene family)
- RAB7A (RAB7A, member RAS oncogene family)
- RETREG2 (reticulophagy regulator family member 2)
- RIC1 (RIC1 partner of RAB6A GEF complex)
- RLIM (ring finger protein, LIM domain interacting)
- RRP15 (ribosomal RNA processing 15 homolog)
- SEC62 (SEC62 preprotein translocation factor)
- SHKBP1 (SH3KBP1 binding protein 1)
- SMARCC2 (SWI/SNF related BAF chromatin remodeling complex subunit C2)
- SMC1A (structural maintenance of chromosomes 1A)
- SPTBN1 (spectrin beta, non-erythrocytic 1)
- SRSF11 (serine and arginine rich splicing factor 11)
- SRSF2 (serine and arginine rich splicing factor 2)
- SUPT16H (SPT16 homolog, facilitates chromatin remodeling subunit)
- SUPT5H (SPT5 homolog, DSIF elongation factor subunit)
- SUPT6H (SPT6 homolog, histone chaperone and transcription elongation factor)
- TCF7L2 (transcription factor 7 like 2)
- TIMP2 (TIMP metallopeptidase inhibitor 2)
- TIMP3 (TIMP metallopeptidase inhibitor 3)
- TNRC18 (trinucleotide repeat containing 18)
- TRIM28 (tripartite motif containing 28)
- TRIP12 (thyroid hormone receptor interactor 12)
- TRRAP (transformation/transcription domain associated protein)
- VCP (valosin containing protein)
- WASF2 (WASP family member 2)
- WDFY3 (WD repeat and FYVE domain containing 3)
- WNK1 (WNK lysine deficient protein kinase 1)
- WWC1 (WW and C2 domain containing 1)
- YWHAE (tyrosine 3-monooxygenase/tryptophan 5-monooxygenase activation protein epsilon)

Targets supported by PAR-CLIP (1028):
AATF, ABCF2, ABL1, ABRAXAS2, ACACA, ACADVL, ACIN1, ACP2, ACTG1, ACTN1, ACTN4, ACVR1B, ACVR2B, ADAM9, ADD1, ADGRA3, ADGRL1, ADNP, ADRM1, AEBP2, AFF4, AGPAT1, AHR, AIFM2, AKAP12,
AKAP17A, AKIRIN1, ALDH1A3, ALG11, ALG9, ALKBH5, ALMS1, AMBRA1, AMDHD1, AMOTL1, AMOTL2, ANAPC1, ANKLE2, ANKMY1, ANKRD11, ANKRD17, ANKRD40, ANLN, ANP32A, ANP32B, ANXA3, AP1B1, AP2B1, AP2M1, AP3D1,
APLP2, APP, ARCN1, AREG, ARF1, ARFGAP2, ARFGEF1, ARHGAP27, ARHGAP29, ARHGEF19, ARID1A, ARID2, ARID4B, ARL6IP6, ASF1B, ASXL2, ATAD2, ATAD3B, ATF4, ATF7IP, ATN1, ATP1A1, ATP1B1, ATP5F1A, ATP5F1B,
ATP5F1C, ATP6V1A, ATXN1L, ATXN2L, AZI2, B3GNT3, B4GALT5, BABAM2, BAG1, BAHD1, BAZ2B, BCAP29, BCCIP, BCL2L1, BCL6, BCL9L, BCORL1, BECN1, BHLHE40, BICDL1, BICRAL, BLTP3A, BMI1, BMP2K, BMS1,
BPNT2, BRD2, BRK1, BRMS1, BSG, BSN, BUB3, BUD31, C11orf58, C19orf53, C2CD2L, C6orf62, C8orf76, C9orf78, CABIN1, CACTIN, CALM2, CALR, CAMKK2, CAMSAP1, CAMSAP2, CAMTA2, CAND1, CAPRIN1, CARS1,
CBX4, CCDC126, CCDC6, CCNB1, CCND1, CCNDBP1, CCSAP, CCT3, CCT4, CCT5, CCT6A, CCT7, CD164, CDCA7, CDIPT, CDK4, CDK5R1, CDR2L, CENPB, CENPF, CERS2, CFL1, CHAF1A, CHCHD1, CHCHD3,
CHD4, CHERP, CHMP7, CHORDC1, CHPF2, CIC, CIT, CIZ1, CLDN4, CLEC2D, CLINT1, CLIP2, CLK2, CLSTN1, CLTB, CLTC, CLUH, CNNM2, CNOT3, CNOT6, CNOT9, COBL, COG8, COL12A1, COPA,
COPS7B, CORO1A, CORO1C, CPAP, CPSF6, CREBZF, CTBP2, CTC1, CTCF, CTDSPL2, CTNNA1, CTNNB1, CTNND1, CTTNBP2NL, CUTA, CWC15, CWC22, CXXC1, CYFIP1, DAG1, DAXX, DAZAP1, DAZAP2, DCAF11, DCLRE1B,
DCTN2, DCUN1D5, DDIAS, DDOST, DDRGK1, DDX10, DDX21, DDX23, DDX39A, DDX39B, DDX3X, DDX41, DDX47, DDX6, DEF6, DENND11, DGCR8, DHX15, DHX30, DHX40, DIAPH3, DICER1, DIDO1, DIRAS1, DIS3,
DKK1, DNAJC11, DNMBP, DNTTIP2, DOCK6, DOCK8, DOT1L, DPM1, DPM2, DPP9, DRG1, DSE, DSP, DTD2, DUSP1, DVL1, DYNC2I2, DYNLL2, E2F2, ECE1, ECHS1, EDC4, EEF1A2, EGLN2, EHMT2,
EIF2A, EIF3A, EIF3B, EIF3D, EIF3I, EIF3M, EIF4A1, EIF4A2, EIF4A3, EIF4B, EIF4E2, EIF4G1, EIF5A, ELAVL1, ELF1, EML3, EMSY, ENSG00000251357, EP400, EPAS1, EPHB4, EPS15, ERBB2, ERP29, ERRFI1,
ESF1, F2RL1, FAM120A, FAM169A, FAM174C, FAM199X, FAM234B, FAM43A, FANCI, FANK1, FASN, FAT1, FAU, FBL, FBXL16, FBXL19, FBXO17, FBXW7, FGF18, FGFR2, FGFR4, FHIP1B, FIZ1, FKBP8, FLCN,
FLNA, FLNC, FNBP1, FOXJ2, FOXJ3, FOXK1, FOXO3, FXR2, FZD7, G3BP1, G3BP2, GADD45A, GAS2L1, GBF1, GDI2, GET4, GGPS1, GINS2, GLCCI1, GLE1, GLYR1, GNL1, GNL2, GOLGA4, GOLGA8B,
GON4L, GORASP2, GOSR1, GPBP1, GPC1, GPRC5A, GRK2, GRWD1, GSDMB, GSE1, GTF2F1, GTF3C1, GTPBP1, H1-2, H1-4, H1-5, H2AZ2, H2BC11, H2BC12, H2BC26, H3-3B, HACD3, HAPSTR1, HARS1, HAX1,
HBE1, HCFC1, HDAC1, HDAC11, HDGF, HDLBP, HEBP2, HECTD1, HGS, HIPK2, HIRA, HIVEP1, HK2, HMG20A, HMGA1, HMGA2, HMGB1, HMGB2, HNRNPA2B1, HNRNPD, HNRNPDL, HNRNPF, HNRNPH3, HNRNPK, HNRNPL,
HNRNPM, HNRNPR, HNRNPU, HNRNPUL1, HP1BP3, HSD17B10, HSP90AB1, HSPA9, HSPB1, HUWE1, ICE1, IDE, IDI1, IFNLR1, IFRD2, IFT38, IGF2BP2, IKZF2, ILF3, ILRUN, IMP4, INPPL1, INTS1, IPO5, IQGAP1,
IRAK1, IRS1, IRX4, ISCU, ITGA3, ITGB1, ITM2B, ITPR3, ITPRID2, IVD, IWS1, JADE1, JAG2, JMJD1C, JMJD6, JUN, JUNB, KAT6A, KAT7, KATNB1, KDELR2, KDM2A, KDM5B, KHSRP, KIF1B,
KIF1C, KIF20A, KIF22, KIF2C, KIF3B, KIFC1, KITLG, KLC1, KLF9, KLHL21, KLHL29, KLHL42, KMT2E, KPNA1, KPNA2, KPNB1, KRI1, KRT18, KRT19, KRT8, KTI12, KTN1, KYNU, L3MBTL3, LAMA5,
LAMP2, LARP1, LARP4B, LASP1, LCMT1, LDHB, LENG8, LEO1, LMAN2, LMNA, LMNB1, LMO4, LMTK2, LOC128125822, LONP1, LPCAT4, LPL, LRRC58, LRRC8A, LSM4, LSS, LUC7L, LUC7L3, MACF1, MAEA,
MAF1, MAFK, MAGED1, MAK16, MAML1, MANF, MAP1B, MAP3K2, MAP4, MAP7D1, MAPK12, MARCHF6, MARCHF7, MARK2, MARS1, MARVELD2, MAST2, MAST3, MAZ, MBD1, MBD2, MBD3, MBD5, MBNL2, MBNL3,
MCM10, MCM2, MCM3, MCM4, MCM6, MCM7, MCMBP, MDN1, MEA1, MECP2, MED1, MED10, MED12, MED13L, MED25, MFAP1, MGA, MIB1, MID1, MIEF1, MIER1, MKI67, MKNK2, MLF2, MLLT6,
MOB1A, MPRIP, MRPL28, MRPL42, MRPS25, MRPS5, MRPS6, MSI2, MSL1, MT-CYB, MT-ND6, MTCL1, MTCL2, MTMR4, MTSS2, MXD1, MYB, MYBBP1A, MYCBP, MYH15, MYH9, MYL6, MYO1C, MYO9A, MYO9B,
NAA30, NAB2, NAP1L1, NARF, NASP, NCAPG, NCAPG2, NCBP2, NCBP3, NCK2, NCOA3, NCSTN, NDRG1, NDUFS2, NEK2, NET1, NF2, NFE2L1, NFKB2, NFKBIA, NFKBIB, NFKBIE, NFYB, NIN, NKD1,
NKRF, NLN, NLRP1, NOCT, NOMO1, NOP14, NOP56, NPRL2, NR2C2, NR2F1, NR3C1, NSMF, NTMT1, NTPCR, NUAK1, NUAK2, NUCKS1, NUCLEOLIN, NUDC, NUMA1, NUP85, NUP88, NUP98, OAZ1, ODC1,
ODF2, OGDH, OLA1, OSBP, OTUD3, OTUD5, OXSR1, P3H3, P4HB, PA2G4, PACSIN2, PAF1, PAGR1, PALM, PALS2, PARP1, PATZ1, PAXBP1, PCGF5, PCM1, PCNA, PCNX3, PDCD10, PDCL, PDIA4,
PELO, PELP1, PER1, PES1, PFDN2, PFKP, PFN2, PGD, PHAF1, PHF1, PHF19, PHKG2, PHLDA1, PHLDA2, PHLDB1, PHLDB2, PHLPP2, PI4KA, PIEZO1, PIM3, PJA1, PKN1, PLAU, PLCB3, PLEC,
PLXND1, PNISR, PNN, PODXL, POGZ, POLD1, POLR1B, POLR1C, POLR2C, POLR3G, POLRMT, POM121C, PPIB, PPM1A, PPP1R10, PPP1R15A, PPP1R9B, PPP2CB, PPP2R1A, PPP2R2A, PPP2R2C, PPP2R5C, PPP2R5D, PPP4R3A, PRKAA1,
PRKCSH, PRMT1, PRMT5, PRPF18, PRPF3, PRPF31, PRPS1, PRR12, PRR5L, PRRC2A, PSD3, PSENEN, PSMA6, PSMB4, PSMC4, PSMD1, PSMD4, PSPC1, PTBP1, PTGFRN, PTGR3, PTK2, PTPMT1, PTPN21, PTPRF,
PTPRS, PUF60, PURA, PXN, QSER1, QSOX1, RAB11FIP1, RAB11FIP5, RAB27A, RAB2A, RAD54L2, RAI1, RALBP1, RALY, RAN, RANBP9, RAP1GAP2, RBBP4, RBM10, RBM25, RBM27, RBM6, RC3H1, RC3H2, RCE1,
RCN2, RCOR2, RCOR3, RECQL4, RERE, REV3L, RGP1, RHOA, RHPN1, RIF1, RIMS2, RIMS3, RIOK3, RIOX2, RIPOR1, RMP64, RNF10, RNF220, RNF40, RNF6, RNPEP, RPA1, RPF1, RPL11, RPL13,
RPL13A, RPL15, RPL19, RPL22L1, RPL23A, RPL3, RPL4, RPS4X, RREB1, RRP12, RSPRY1, RSRC2, RTF2, RUFY2, RUSC2, RUVBL1, RUVBL2, RYBP, S100A10, S100A14, SACK1D, SAE1, SAR1A, SARS1, SART1,
SAV1, SBNO1, SCAF4, SCFD1, SCYL3, SDAD1, SEC16A, SEC61A1, SEPTIN9, SERINC1, SESN1, SETD1A, SETD3, SF1, SF3A1, SF3B1, SF3B2, SF3B3, SF3B4, SF3B6, SGO2, SH3GLB2, SH3PXD2A, SH3RF1, SHANK3,
SHC1, SHMT2, SHOC2, SIPA1, SIPA1L1, SIRT5, SKI, SLC12A7, SLC19A2, SLC25A32, SLC25A38, SLC25A44, SLC35A2, SLC38A1, SLC38A2, SLC3A2, SLC41A1, SLC4A1AP, SLC4A2, SLC7A6OS, SLC9A5, SLK, SLTM, SMARCA2, SMARCA4,
SMARCB1, SMG1, SMG5, SMIM15, SMTN, SNX8, SOCS7, SOD2, SON, SOS1, SOX4, SP3, SPEN, SPIN3, SPOPL, SQOR, SRCAP, SREBF1, SREBF2, SRF, SRP72, SRRM2, SRRT, SRSF10, SSH1,
SSRP1, SSX2IP, ST13, ST14, STARD7, STAT3, STAT5B, STAU1, STIP1, STK10, STK3, STK38, STK39, STK40, STMN1, STRAP, STT3B, STYX, SUCO, SUN2, SUPT7L, SURF4, SYMPK, SYNCRIP, SYNGAP1,
SYNGR1, SYNJ1, TAF1, TAF7, TANC2, TAOK1, TAOK2, TAPBP, TATDN2, TAX1BP1, TBCEL, TBL1X, TCF20, TCF3, TCOF1, TCP1, TERF2, TES, TEX264, THAP4, THRAP3, TIGD5, TIPARP, TJP1, TLE5,
TLN1, TMBIM1, TMED9, TMEM106B, TMEM127, TMEM129, TMEM168, TMEM265, TMOD1, TNFSF12-TNFSF13, TNIP1, TNK2, TNPO2, TNRC6A, TOB1, TOP1, TOPORS, TOR1AIP2, TPD52L2, TPM2, TPM4, TPT1, TRA2B, TRAPPC3, TRIB1,
TRIM25, TRIM33, TRIM37, TRIO, TRIOBP, TSC22D2, TSHZ1, TSPYL2, TSR1, TSSC4, TTC17, TTK, TTN, TUBA1B, TUBB, TUBB4B, TUFM, TUT4, TXNL1, UBA1, UBAP1, UBAP2L, UBB, UBC, UBE2Z,
UBE3C, UBQLN1, UBR4, UHMK1, UNC5B, UPF2, URI1, USP19, USP22, USP45, USP46, USP48, UTP3, UTP6, VAT1, VCL, VCPIP1, VGF, VIRMA, VPS26A, VPS72, WAC, WASL, WBP11, WDR1,
WDR26, WDR36, WDR6, WIPF2, WIPI2, WNK2, XBP1, XPO4, XRCC1, XRCC5, XRN2, YBX3, YLPM1, YOD1, ZBED4, ZBTB4, ZBTB5, ZC3H14, ZC3H7B, ZCCHC3, ZDHHC5, ZFHX3, ZFHX4, ZFP36L2, ZFX,
ZHX1, ZMAT2, ZMYND11, ZNF180, ZNF263, ZNF281, ZNF286A, ZNF335, ZNF48, ZNF503, ZNF512B, ZNF546, ZNF598, ZNF609, ZNF618, ZNF644, ZNF652, ZNF674, ZNF675, ZNF680, ZNF701, ZNF704, ZNF771, ZNF827, ZNF830,
ZRSR2, ZW10, ZZZ3

microRNA: hsa-miR-1304-3p
